Transcription factor: NAC010 (AT1G28470) (part 3 of 5)
Species: Arabidopsis thaliana
Database: AGRIS AtRegNet

DAP-seq targets, PMID 27203113, continued:
AT3G29180, AT3G29187, AT3G29230, AT3G29255, AT3G29300, AT3G29305, AT3G29330, AT3G29340, AT3G29431, AT3G29480, AT3G29520, AT3G29572, AT3G29578, AT3G29618, AT3G29620, AT3G29630, AT3G29633, AT3G29635, AT3G29680, AT3G29710, AT3G29720, AT3G29725, AT3G29727, AT3G29755, AT3G29760,
AT3G29767, AT3G29771, AT3G29773, AT3G29774, AT3G29776, AT3G29781, AT3G29782, AT3G29783, AT3G29786, AT3G29788, AT3G29792, AT3G29800, AT3G29830, AT3G29970, AT3G30122, AT3G30160, AT3G30212, AT3G30213, AT3G30214, AT3G30216, AT3G30250, AT3G30280, AT3G30300, AT3G30330, AT3G30335,
AT3G30390, AT3G30410, AT3G30415, AT3G30460, AT3G30520, AT3G30570, AT3G30580, AT3G30590, AT3G30630, AT3G30703, AT3G30705, AT3G30716, AT3G30717, AT3G30718, AT3G30727, AT3G30740, AT3G30742, AT3G30770, AT3G30790, AT3G30812, AT3G30813, AT3G30834, AT3G30838, AT3G30839, AT3G30840,
AT3G30841, AT3G30843, AT3G30847, AT3G30848, AT3G30849, AT3G30875, AT3G30885, AT3G31300, AT3G31358, AT3G31365, AT3G31370, AT3G31910, AT3G31920, AT3G31950, AT3G32032, AT3G32040, AT3G32043, AT3G32047, AT3G32050, AT3G32091, AT3G32110, AT3G32210, AT3G32360, AT3G32383, AT3G32385,
AT3G32387, AT3G32897, AT3G32925, AT3G32930, AT3G32966, AT3G32968, AT3G32975, AT3G33005, AT3G33058, AT3G33070, AT3G33073, AT3G33077, AT3G33081, AT3G33085, AT3G33112, AT3G33118, AT3G33124, AT3G33130, AT3G33136, AT3G33142, AT3G33157, AT3G33163, AT3G33175, AT3G33181, AT3G33187,
AT3G33193, AT3G33205, AT3G33545, AT3G41768, AT3G41979, AT3G42047, AT3G42052, AT3G42090, AT3G42150, AT3G42160, AT3G42178, AT3G42180, AT3G42190, AT3G42255, AT3G42313, AT3G42353, AT3G42386, AT3G42390, AT3G42420, AT3G42430, AT3G42460, AT3G42466, AT3G42470, AT3G42542, AT3G42545,
AT3G42550, AT3G42553, AT3G42556, AT3G42622, AT3G42645, AT3G42656, AT3G42713, AT3G42716, AT3G42718, AT3G42719, AT3G42724, AT3G42725, AT3G42766, AT3G42770, AT3G42791, AT3G42800, AT3G42806, AT3G42820, AT3G42886, AT3G42890, AT3G43060, AT3G43090, AT3G43120, AT3G43123, AT3G43128,
AT3G43130, AT3G43170, AT3G43180, AT3G43220, AT3G43240, AT3G43250, AT3G43251, AT3G43270, AT3G43291, AT3G43310, AT3G43358, AT3G43402, AT3G43425, AT3G43430, AT3G43431, AT3G43490, AT3G43500, AT3G43510, AT3G43520, AT3G43540, AT3G43546, AT3G43573, AT3G43575, AT3G43590, AT3G43622,
AT3G43680, AT3G43690, AT3G43710, AT3G43723, AT3G43726, AT3G43750, AT3G43760, AT3G43770, AT3G43829, AT3G43835, AT3G43850, AT3G43863, AT3G43870, AT3G43910, AT3G43930, AT3G43950, AT3G43955, AT3G43970, AT3G44005, AT3G44006, AT3G44050, AT3G44060, AT3G44080, AT3G44090, AT3G44091,
AT3G44093, AT3G44096, AT3G44100, AT3G44150, AT3G44205, AT3G44220, AT3G44230, AT3G44240, AT3G44264, AT3G44270, AT3G44274, AT3G44280, AT3G44330, AT3G44370, AT3G44380, AT3G44400, AT3G44410, AT3G44450, AT3G44510, AT3G44590, AT3G44605, AT3G44620, AT3G44630, AT3G44640, AT3G44650,
AT3G44670, AT3G44713, AT3G44717, AT3G44740, AT3G44755, AT3G44757, AT3G44760, AT3G44765, AT3G44770, AT3G44780, AT3G44800, AT3G44810, AT3G44870, AT3G44935, AT3G44940, AT3G44960, AT3G44970, AT3G44980, AT3G45050, AT3G45070, AT3G45120, AT3G45210, AT3G45220, AT3G45230, AT3G45250,
AT3G45253, AT3G45256, AT3G45270, AT3G45310, AT3G45330, AT3G45390, AT3G45400, AT3G45430, AT3G45440, AT3G45450, AT3G45460, AT3G45470, AT3G45480, AT3G45490, AT3G45500, AT3G45510, AT3G45520, AT3G45525, AT3G45540, AT3G45560, AT3G45570, AT3G45577, AT3G45580, AT3G45620, AT3G45630,
AT3G45670, AT3G45680, AT3G45730, AT3G45750, AT3G45760, AT3G45790, AT3G45810, AT3G45820, AT3G45840, AT3G45850, AT3G45851, AT3G45880, AT3G45900, AT3G45935, AT3G45940, AT3G45950, AT3G46050, AT3G46070, AT3G46080, AT3G46160, AT3G46170, AT3G46183, AT3G46190, AT3G46206, AT3G46210,
AT3G46260, AT3G46320, AT3G46340, AT3G46345, AT3G46360, AT3G46384, AT3G46500, AT3G46540, AT3G46570, AT3G46600, AT3G46610, AT3G46650, AT3G46710, AT3G46720, AT3G46730, AT3G46760, AT3G46800, AT3G46840, AT3G46850, AT3G46870, AT3G46890, AT3G46901, AT3G46904, AT3G46930, AT3G46990,
AT3G47000, AT3G47020, AT3G47021, AT3G47030, AT3G47040, AT3G47050, AT3G47110, AT3G47180, AT3G47230, AT3G47250, AT3G47295, AT3G47330, AT3G47370, AT3G47400, AT3G47410, AT3G47530, AT3G47540, AT3G47560, AT3G47570, AT3G47590, AT3G47610, AT3G47630, AT3G47660, AT3G47670, AT3G47875,
AT3G47910, AT3G47940, AT3G47980, AT3G48060, AT3G48070, AT3G48080, AT3G48115, AT3G48120, AT3G48140, AT3G48195, AT3G48209, AT3G48210, AT3G48220, AT3G48230, AT3G48237, AT3G48240, AT3G48275, AT3G48298, AT3G48344, AT3G48346, AT3G48380, AT3G48390, AT3G48400, AT3G48425, AT3G48450,
AT3G48480, AT3G48510, AT3G48515, AT3G48540, AT3G48650, AT3G48660, AT3G48710, AT3G48760, AT3G48770, AT3G48790, AT3G48830, AT3G48840, AT3G48940, AT3G48950, AT3G48960, AT3G48980, AT3G49030, AT3G49051, AT3G49055, AT3G49060, AT3G49070, AT3G49115, AT3G49130, AT3G49140, AT3G49150,
AT3G49190, AT3G49200, AT3G49210, AT3G49220, AT3G49230, AT3G49300, AT3G49305, AT3G49310, AT3G49330, AT3G49350, AT3G49370, AT3G49400, AT3G49410, AT3G49440, AT3G49510, AT3G49520, AT3G49551, AT3G49560, AT3G49630, AT3G49645, AT3G49650, AT3G49668, AT3G49740, AT3G49744, AT3G49790,
AT3G49796, AT3G49800, AT3G49832, AT3G49890, AT3G49925, AT3G49930, AT3G49950, AT3G49960, AT3G49970, AT3G49990, AT3G50010, AT3G50030, AT3G50040, AT3G50120, AT3G50130, AT3G50150, AT3G50180, AT3G50230, AT3G50270, AT3G50280, AT3G50290, AT3G50295, AT3G50300, AT3G50337, AT3G50340,
AT3G50350, AT3G50376, AT3G50380, AT3G50390, AT3G50400, AT3G50420, AT3G50560, AT3G50580, AT3G50590, AT3G50610, AT3G50625, AT3G50650, AT3G50665, AT3G50674, AT3G50695, AT3G50710, AT3G50730, AT3G50751, AT3G50800, AT3G50810, AT3G50835, AT3G50860, AT3G50880, AT3G50900, AT3G50910,
AT3G50940, AT3G51050, AT3G51130, AT3G51140, AT3G51171, AT3G51190, AT3G51220, AT3G51230, AT3G51250, AT3G51265, AT3G51280, AT3G51325, AT3G51340, AT3G51360, AT3G51400, AT3G51410, AT3G51440, AT3G51470, AT3G51540, AT3G51570, AT3G51580, AT3G51636, AT3G51670, AT3G51690, AT3G51710,
AT3G51730, AT3G51750, AT3G51760, AT3G51870, AT3G51890, AT3G51930, AT3G51940, AT3G52100, AT3G52110, AT3G52120, AT3G52155, AT3G52230, AT3G52250, AT3G52260, AT3G52320, AT3G52350, AT3G52440, AT3G52460, AT3G52480, AT3G52490, AT3G52500, AT3G52510, AT3G52527, AT3G52605, AT3G52630,
AT3G52690, AT3G52700, AT3G52740, AT3G52800, AT3G52830, AT3G52860, AT3G52870, AT3G52900, AT3G52950, AT3G52980, AT3G53010, AT3G53040, AT3G53065, AT3G53075, AT3G53100, AT3G53190, AT3G53235, AT3G53250, AT3G53270, AT3G53330, AT3G53365, AT3G53390, AT3G53400, AT3G53402, AT3G53430,
AT3G53490, AT3G53550, AT3G53590, AT3G53600, AT3G53611, AT3G53640, AT3G53670, AT3G53690, AT3G53810, AT3G53830, AT3G53840, AT3G53860, AT3G53940, AT3G53950, AT3G53965, AT3G53980, AT3G53990, AT3G54000, AT3G54040, AT3G54060, AT3G54100, AT3G54120, AT3G54130, AT3G54240, AT3G54290,
AT3G54390, AT3G54440, AT3G54460, AT3G54510, AT3G54570, AT3G54580, AT3G54680, AT3G54760, AT3G54780, AT3G54790, AT3G54800, AT3G54802, AT3G54804, AT3G54823, AT3G54880, AT3G55020, AT3G55050, AT3G55140, AT3G55180, AT3G55190, AT3G55240, AT3G55420, AT3G55470, AT3G55520, AT3G55550,
AT3G55640, AT3G55646, AT3G55650, AT3G55690, AT3G55700, AT3G55710, AT3G55720, AT3G55760, AT3G55810, AT3G55820, AT3G55840, AT3G55860, AT3G55890, AT3G55920, AT3G55930, AT3G55960, AT3G56030, AT3G56050, AT3G56060, AT3G56080, AT3G56140, AT3G56180, AT3G56230, AT3G56260, AT3G56275,
AT3G56280, AT3G56310, AT3G56350, AT3G56360, AT3G56370, AT3G56408, AT3G56410, AT3G56480, AT3G56520, AT3G56580, AT3G56600, AT3G56610, AT3G56720, AT3G56740, AT3G56760, AT3G56790, AT3G56810, AT3G56830, AT3G56840, AT3G56870, AT3G56880, AT3G56900, AT3G56920, AT3G57020, AT3G57210,
AT3G57250, AT3G57320, AT3G57340, AT3G57350, AT3G57370, AT3G57380, AT3G57400, AT3G57420, AT3G57440, AT3G57450, AT3G57460, AT3G57540, AT3G57580, AT3G57620, AT3G57630, AT3G57640, AT3G57680, AT3G57790, AT3G57800, AT3G57820, AT3G57830, AT3G57840, AT3G57850, AT3G57880, AT3G57930,
AT3G57950, AT3G57958, AT3G57960, AT3G57970, AT3G58020, AT3G58050, AT3G58080, AT3G58090, AT3G58140, AT3G58193, AT3G58210, AT3G58220, AT3G58230, AT3G58240, AT3G58250, AT3G58260, AT3G58270, AT3G58280, AT3G58300, AT3G58310, AT3G58347, AT3G58370, AT3G58380, AT3G58390, AT3G58400,
AT3G58410, AT3G58420, AT3G58430, AT3G58450, AT3G58470, AT3G58570, AT3G58580, AT3G58600, AT3G58630, AT3G58660, AT3G58730, AT3G58760, AT3G58770, AT3G58795, AT3G58820, AT3G58830, AT3G58860, AT3G58877, AT3G58890, AT3G58920, AT3G58960, AT3G58975, AT3G59000, AT3G59070, AT3G59080,
AT3G59110, AT3G59120, AT3G59160, AT3G59170, AT3G59180, AT3G59200, AT3G59210, AT3G59230, AT3G59240, AT3G59250, AT3G59260, AT3G59270, AT3G59300, AT3G59350, AT3G59370, AT3G59415, AT3G59440, AT3G59450, AT3G59455, AT3G59480, AT3G59510, AT3G59540, AT3G59570, AT3G59580, AT3G59590,
AT3G59640, AT3G59650, AT3G59680, AT3G59730, AT3G59765, AT3G59840, AT3G59870, AT3G59890, AT3G59910, AT3G60060, AT3G60075, AT3G60080, AT3G60090, AT3G60110, AT3G60180, AT3G60210, AT3G60238, AT3G60270, AT3G60310, AT3G60320, AT3G60328, AT3G60340, AT3G60380, AT3G60410, AT3G60420,
AT3G60440, AT3G60450, AT3G60470, AT3G60520, AT3G60560, AT3G60565, AT3G60580, AT3G60610, AT3G60647, AT3G60680, AT3G60700, AT3G60710, AT3G60760, AT3G60805, AT3G60910, AT3G60965, AT3G60972, AT3G61028, AT3G61035, AT3G61170, AT3G61200, AT3G61240, AT3G61280, AT3G61290, AT3G61300,
AT3G61310, AT3G61330, AT3G61340, AT3G61389, AT3G61390, AT3G61400, AT3G61420, AT3G61490, AT3G61500, AT3G61540, AT3G61560, AT3G61610, AT3G61680, AT3G61690, AT3G61700, AT3G61720, AT3G61750, AT3G61947, AT3G61950, AT3G61960, AT3G62010, AT3G62040, AT3G62060, AT3G62070, AT3G62097,
AT3G62180, AT3G62200, AT3G62310, AT3G62320, AT3G62360, AT3G62370, AT3G62380, AT3G62422, AT3G62430, AT3G62510, AT3G62529, AT3G62570, AT3G62590, AT3G62620, AT3G62630, AT3G62650, AT3G62710, AT3G62725, AT3G62810, AT3G62850, AT3G62920, AT3G63020, AT3G63040, AT3G63220, AT3G63230,
AT3G63233, AT3G63240, AT3G63290, AT3G63320, AT3G63360, AT3G63380, AT3G63400, AT3G63450, AT3G63510, AT3G66652, AT4G00005, AT4G00040, AT4G00160, AT4G00200, AT4G00225, AT4G00232, AT4G00236, AT4G00280, AT4G00300, AT4G00315, AT4G00350, AT4G00390, AT4G00467, AT4G00500, AT4G00525,
AT4G00560, AT4G00600, AT4G00610, AT4G00695, AT4G00700, AT4G00750, AT4G00752, AT4G00780, AT4G00840, AT4G00870, AT4G00872, AT4G00893, AT4G00895, AT4G00920, AT4G00940, AT4G00990, AT4G01000, AT4G01030, AT4G01110, AT4G01130, AT4G01150, AT4G01170, AT4G01180, AT4G01230, AT4G01260,
AT4G01280, AT4G01290, AT4G01335, AT4G01340, AT4G01380, AT4G01390, AT4G01400, AT4G01455, AT4G01460, AT4G01490, AT4G01533, AT4G01535, AT4G01570, AT4G01575, AT4G01580, AT4G01590, AT4G01610, AT4G01640, AT4G01670, AT4G01700, AT4G01703, AT4G01735, AT4G01740, AT4G01760, AT4G01810,
AT4G01860, AT4G01865, AT4G01895, AT4G01910, AT4G01960, AT4G01975, AT4G02005, AT4G02030, AT4G02040, AT4G02090, AT4G02100, AT4G02110, AT4G02140, AT4G02170, AT4G02190, AT4G02230, AT4G02310, AT4G02320, AT4G02325, AT4G02405, AT4G02410, AT4G02425, AT4G02465, AT4G02480, AT4G02530,
AT4G02630, AT4G02650, AT4G02655, AT4G02660, AT4G02715, AT4G02733, AT4G02740, AT4G02750, AT4G02760, AT4G02800, AT4G02850, AT4G02880, AT4G02920, AT4G02930, AT4G03010, AT4G03030, AT4G03113, AT4G03115, AT4G03200, AT4G03220, AT4G03250, AT4G03285, AT4G03290, AT4G03292, AT4G03340,
AT4G03360, AT4G03364, AT4G03370, AT4G03376, AT4G03420, AT4G03435, AT4G03450, AT4G03460, AT4G03470, AT4G03500, AT4G03590, AT4G03600, AT4G03620, AT4G03635, AT4G03816, AT4G03824, AT4G03825, AT4G03827, AT4G03873, AT4G03876, AT4G03880, AT4G03885, AT4G03920, AT4G03935, AT4G03965,
AT4G03975, AT4G04090, AT4G04100, AT4G04110, AT4G04120, AT4G04170, AT4G04190, AT4G04223, AT4G04260, AT4G04276, AT4G04300, AT4G04315, AT4G04316, AT4G04360, AT4G04380, AT4G04390, AT4G04404, AT4G04410, AT4G04420, AT4G04423, AT4G04440, AT4G04480, AT4G04520, AT4G04545, AT4G04547,
AT4G04601, AT4G04614, AT4G04655, AT4G04680, AT4G04690, AT4G04750, AT4G04790, AT4G04880, AT4G04940, AT4G04960, AT4G04972, AT4G04980, AT4G04990, AT4G05049, AT4G05073, AT4G05095, AT4G05160, AT4G05170, AT4G05220, AT4G05240, AT4G05250, AT4G05260, AT4G05265, AT4G05310, AT4G05340,
AT4G05380, AT4G05460, AT4G05470, AT4G05490, AT4G05494, AT4G05495, AT4G05497, AT4G05502, AT4G05523, AT4G05540, AT4G05583, AT4G05592, AT4G05594, AT4G06479, AT4G06483, AT4G06491, AT4G06493, AT4G06496, AT4G06510, AT4G06522, AT4G06525, AT4G06526, AT4G06528, AT4G06537, AT4G06538,
AT4G06546, AT4G06548, AT4G06550, AT4G06551, AT4G06554, AT4G06556, AT4G06563, AT4G06565, AT4G06570, AT4G06594, AT4G06597, AT4G06599, AT4G06614, AT4G06617, AT4G06630, AT4G06631, AT4G06633, AT4G06644, AT4G06646, AT4G06648, AT4G06658, AT4G06676, AT4G06680, AT4G06682, AT4G06692,
AT4G06700, AT4G06701, AT4G06708, AT4G06710, AT4G06718, AT4G06742, AT4G06748, AT4G06750, AT4G06752, AT4G07339, AT4G07415, AT4G07454, AT4G07470, AT4G07475, AT4G07492, AT4G07510, AT4G07516, AT4G07586, AT4G07666, AT4G07713, AT4G07720, AT4G07730, AT4G07770, AT4G07803, AT4G07935,
AT4G07942, AT4G07950, AT4G07990, AT4G08032, AT4G08033, AT4G08039, AT4G08053, AT4G08076, AT4G08090, AT4G08095, AT4G08106, AT4G08108, AT4G08135, AT4G08160, AT4G08190, AT4G08220, AT4G08230, AT4G08263, AT4G08280, AT4G08330, AT4G08351, AT4G08360, AT4G08370, AT4G08375, AT4G08395,
AT4G08400, AT4G08450, AT4G08485, AT4G08510, AT4G08520, AT4G08530, AT4G08540, AT4G08550, AT4G08570, AT4G08580, AT4G08596, AT4G08600, AT4G08610, AT4G08640, AT4G08670, AT4G08692, AT4G08695, AT4G08740, AT4G08750, AT4G08830, AT4G08850, AT4G08876, AT4G08895, AT4G08910, AT4G08949,
AT4G08953, AT4G08960, AT4G08991, AT4G09040, AT4G09090, AT4G09100, AT4G09120, AT4G09130, AT4G09150, AT4G09300, AT4G09316, AT4G09340, AT4G09420, AT4G09430, AT4G09432, AT4G09440, AT4G09450, AT4G09455, AT4G09470, AT4G09490, AT4G09540, AT4G09620, AT4G09630, AT4G09640, AT4G09644,
AT4G09647, AT4G09670, AT4G09690, AT4G09770, AT4G09780, AT4G09810, AT4G09840, AT4G09870, AT4G09930, AT4G09940, AT4G09950, AT4G09965, AT4G09987, AT4G10000, AT4G10010, AT4G10060, AT4G10070, AT4G10140, AT4G10150, AT4G10160, AT4G10170, AT4G10220, AT4G10300, AT4G10320, AT4G10370,
AT4G10390, AT4G10400, AT4G10410, AT4G10420, AT4G10430, AT4G10465, AT4G10480, AT4G10490, AT4G10500, AT4G10507, AT4G10510, AT4G10520, AT4G10530, AT4G10540, AT4G10596, AT4G10613, AT4G10660, AT4G10720, AT4G10730, AT4G10780, AT4G10790, AT4G10820, AT4G10910, AT4G10925, AT4G10990,
AT4G11000, AT4G11175, AT4G11210, AT4G11270, AT4G11300, AT4G11380, AT4G11400, AT4G11405, AT4G11410, AT4G11500, AT4G11540, AT4G11560, AT4G11570, AT4G11580, AT4G11610, AT4G11655, AT4G11670, AT4G11690, AT4G11700, AT4G11730, AT4G11745, AT4G11750, AT4G11770, AT4G11790, AT4G11800,
AT4G11810, AT4G11910, AT4G11940, AT4G11945, AT4G11950, AT4G11990, AT4G12050, AT4G12060, AT4G12065, AT4G12090, AT4G12100, AT4G12115, AT4G12160, AT4G12180, AT4G12190, AT4G12220, AT4G12240, AT4G12275, AT4G12290, AT4G12334, AT4G12360, AT4G12370, AT4G12380, AT4G12382, AT4G12405,
AT4G12423, AT4G12432, AT4G12450, AT4G12520, AT4G12540, AT4G12600, AT4G12690, AT4G12731, AT4G12735, AT4G12740, AT4G12790, AT4G12870, AT4G12890, AT4G12900, AT4G12930, AT4G12950, AT4G12990, AT4G13040, AT4G13100, AT4G13110, AT4G13120, AT4G13160, AT4G13170, AT4G13180, AT4G13190,
AT4G13200, AT4G13210, AT4G13215, AT4G13230, AT4G13262, AT4G13265, AT4G13320, AT4G13360, AT4G13440, AT4G13455, AT4G13470, AT4G13530, AT4G13550, AT4G13572, AT4G13590, AT4G13600, AT4G13615, AT4G13620, AT4G13680, AT4G13710, AT4G13760, AT4G13780, AT4G13860, AT4G13885, AT4G13960,
AT4G13970, AT4G14060, AT4G14100, AT4G14105, AT4G14165, AT4G14190, AT4G14200, AT4G14225, AT4G14226, AT4G14240, AT4G14250, AT4G14251, AT4G14276, AT4G14280, AT4G14290, AT4G14305, AT4G14350, AT4G14358, AT4G14368, AT4G14370, AT4G14380, AT4G14385, AT4G14390, AT4G14415, AT4G14460,
AT4G14480, AT4G14500, AT4G14530, AT4G14610, AT4G14620, AT4G14622, AT4G14650, AT4G14720, AT4G14730, AT4G14740, AT4G14743, AT4G14780, AT4G14805, AT4G14820, AT4G14840, AT4G14900, AT4G14920, AT4G14930, AT4G14980, AT4G14990, AT4G15010, AT4G15030, AT4G15040, AT4G15050, AT4G15060,
AT4G15061, AT4G15150, AT4G15160, AT4G15240, AT4G15260, AT4G15270, AT4G15390, AT4G15430, AT4G15450, AT4G15520, AT4G15590, AT4G15610, AT4G15640, AT4G15670, AT4G15690, AT4G15740, AT4G15770, AT4G15790, AT4G15810, AT4G15820, AT4G15830, AT4G15955, AT4G15970, AT4G15975, AT4G16008,
AT4G16030, AT4G16040, AT4G16045, AT4G16050, AT4G16070, AT4G16095, AT4G16140, AT4G16150, AT4G16155, AT4G16165, AT4G16190, AT4G16200, AT4G16220, AT4G16230, AT4G16235, AT4G16240, AT4G16260, AT4G16330, AT4G16410, AT4G16460, AT4G16490, AT4G16540, AT4G16563, AT4G16580, AT4G16610,
AT4G16640, AT4G16720, AT4G16745, AT4G16750, AT4G16765, AT4G16770, AT4G16790, AT4G16800, AT4G16810, AT4G16830, AT4G16855, AT4G16880, AT4G16920, AT4G16935, AT4G16960, AT4G17000, AT4G17100, AT4G17140, AT4G17150, AT4G17210, AT4G17260, AT4G17370, AT4G17420, AT4G17440, AT4G17450,
AT4G17470, AT4G17480, AT4G17520, AT4G17610, AT4G17660, AT4G17670, AT4G17690, AT4G17700, AT4G17713, AT4G17780, AT4G17790, AT4G17800, AT4G17810, AT4G17830, AT4G17840, AT4G17900, AT4G17908, AT4G17914, AT4G17915, AT4G17990, AT4G18000, AT4G18030, AT4G18060, AT4G18080, AT4G18090,
AT4G18180, AT4G18220, AT4G18230, AT4G18250, AT4G18255, AT4G18260, AT4G18320, AT4G18340, AT4G18380, AT4G18395, AT4G18425, AT4G18450, AT4G18465, AT4G18501, AT4G18540, AT4G18570, AT4G18580, AT4G18630, AT4G18650, AT4G18660, AT4G18670, AT4G18740, AT4G18810, AT4G18820, AT4G18823,
AT4G18900, AT4G18905, AT4G18920, AT4G18950, AT4G18970, AT4G18975, AT4G19006, AT4G19045, AT4G19050, AT4G19060, AT4G19110, AT4G19112, AT4G19130, AT4G19140, AT4G19150, AT4G19180, AT4G19200, AT4G19220, AT4G19240, AT4G19360, AT4G19370, AT4G19400, AT4G19410, AT4G19420, AT4G19430,
AT4G19440, AT4G19450, AT4G19460, AT4G19480, AT4G19500, AT4G19510, AT4G19520, AT4G19550, AT4G19570, AT4G19580, AT4G19610, AT4G19633, AT4G19670, AT4G19720, AT4G19730, AT4G19740, AT4G19770, AT4G19800, AT4G19820, AT4G19890, AT4G19910, AT4G19930, AT4G19950, AT4G19970, AT4G19980,
AT4G20030, AT4G20040, AT4G20080, AT4G20095, AT4G20100, AT4G20160, AT4G20190, AT4G20210, AT4G20230, AT4G20250, AT4G20290, AT4G20310, AT4G20325, AT4G20420, AT4G20430, AT4G20450, AT4G20730, AT4G20790, AT4G20800, AT4G20810, AT4G20820, AT4G20860, AT4G21020, AT4G21060, AT4G21065,
AT4G21170, AT4G21215, AT4G21240, AT4G21250, AT4G21260, AT4G21300, AT4G21366, AT4G21420, AT4G21437, AT4G21450, AT4G21570, AT4G21605, AT4G21630, AT4G21640, AT4G21650, AT4G21705, AT4G21780, AT4G21890, AT4G21903, AT4G21910, AT4G21926, AT4G21950, AT4G21970, AT4G22030, AT4G22060,
AT4G22065, AT4G22066, AT4G22110, AT4G22185, AT4G22240, AT4G22265, AT4G22305, AT4G22320, AT4G22380, AT4G22415, AT4G22440, AT4G22490, AT4G22513, AT4G22517, AT4G22530, AT4G22545, AT4G22580, AT4G22592, AT4G22640, AT4G22650, AT4G22666, AT4G22720, AT4G22730, AT4G22740, AT4G22770,
AT4G22785, AT4G22800, AT4G22820, AT4G22850, AT4G22860, AT4G22870, AT4G22900, AT4G22940, AT4G22960, AT4G22990, AT4G23000, AT4G23030, AT4G23050, AT4G23103, AT4G23215, AT4G23340, AT4G23364, AT4G23390, AT4G23432, AT4G23470, AT4G23493, AT4G23500, AT4G23510, AT4G23530, AT4G23540,
AT4G23580, AT4G23610, AT4G23635, AT4G23720, AT4G23730, AT4G23740, AT4G23770, AT4G23860, AT4G23882, AT4G23910, AT4G23915, AT4G23930, AT4G23950, AT4G23970, AT4G24015, AT4G24050, AT4G24060, AT4G24070, AT4G24130, AT4G24140, AT4G24160, AT4G24170, AT4G24175, AT4G24265, AT4G24275,
AT4G24290, AT4G24310, AT4G24320, AT4G24430, AT4G24480, AT4G24530, AT4G24550, AT4G24590, AT4G24600, AT4G24610, AT4G24652, AT4G24710, AT4G24750, AT4G24760, AT4G24780, AT4G24790, AT4G24810, AT4G24830, AT4G24840, AT4G24860, AT4G24910, AT4G24977, AT4G25070, AT4G25090, AT4G25150,
AT4G25180, AT4G25235, AT4G25290, AT4G25300, AT4G25310, AT4G25315, AT4G25320, AT4G25330, AT4G25390, AT4G25400, AT4G25433, AT4G25510, AT4G25580, AT4G25585, AT4G25610, AT4G25635, AT4G25680, AT4G25730, AT4G25740, AT4G25800, AT4G25845, AT4G25900, AT4G25930, AT4G25940, AT4G26055,
AT4G26060, AT4G26130, AT4G26170, AT4G26180, AT4G26210, AT4G26220, AT4G26230, AT4G26350, AT4G26375, AT4G26390, AT4G26450, AT4G26460, AT4G26470, AT4G26480, AT4G26540, AT4G26542, AT4G26580, AT4G26582, AT4G26600, AT4G26680, AT4G26770, AT4G26790, AT4G26880, AT4G26910, AT4G26940,
AT4G26980, AT4G26990, AT4G27050, AT4G27100, AT4G27120, AT4G27190, AT4G27210, AT4G27240, AT4G27250, AT4G27290, AT4G27300, AT4G27340, AT4G27360, AT4G27395, AT4G27400, AT4G27435, AT4G27480, AT4G27570, AT4G27590, AT4G27595, AT4G27610, AT4G27640, AT4G27700, AT4G27720, AT4G27790,
AT4G27852, AT4G27890, AT4G27900, AT4G27930, AT4G28005, AT4G28020, AT4G28025, AT4G28140, AT4G28160, AT4G28181, AT4G28260, AT4G28290, AT4G28330, AT4G28340, AT4G28362, AT4G28380, AT4G28405, AT4G28420, AT4G28430, AT4G28460, AT4G28570, AT4G28650, AT4G28670, AT4G28690, AT4G28740,
AT4G28770, AT4G28780, AT4G28790, AT4G28800, AT4G28840, AT4G28870, AT4G28890, AT4G29020, AT4G29030, AT4G29070, AT4G29090, AT4G29103, AT4G29120, AT4G29310, AT4G29390, AT4G29410, AT4G29450, AT4G29520, AT4G29560, AT4G29580, AT4G29600, AT4G29610, AT4G29620, AT4G29680, AT4G29690,
AT4G29700, AT4G29710, AT4G29750, AT4G29780, AT4G29890, AT4G29905, AT4G29920, AT4G29950, AT4G29980, AT4G29990, AT4G30000, AT4G30010, AT4G30020, AT4G30030, AT4G30040, AT4G30050, AT4G30100, AT4G30150, AT4G30180, AT4G30240, AT4G30250, AT4G30260, AT4G30320, AT4G30330, AT4G30350,
AT4G30370, AT4G30380, AT4G30400, AT4G30410, AT4G30450, AT4G30490, AT4G30600, AT4G30620, AT4G30650, AT4G30660, AT4G30670, AT4G30690, AT4G30790, AT4G30825, AT4G30830, AT4G30845, AT4G30872, AT4G30900, AT4G30910, AT4G30940, AT4G30993, AT4G31010, AT4G31020, AT4G31080, AT4G31100,
AT4G31115, AT4G31136, AT4G31150, AT4G31170, AT4G31180, AT4G31230, AT4G31320, AT4G31330, AT4G31360, AT4G31398, AT4G31410, AT4G31430, AT4G31450, AT4G31470, AT4G31510, AT4G31520, AT4G31570, AT4G31615, AT4G31620, AT4G31630, AT4G31640, AT4G31650, AT4G31660, AT4G31680, AT4G31695,
AT4G31805, AT4G31810, AT4G31830, AT4G31860, AT4G31880, AT4G31890, AT4G31980, AT4G31985, AT4G32020, AT4G32080, AT4G32090, AT4G32130, AT4G32160, AT4G32190, AT4G32208, AT4G32230, AT4G32250, AT4G32272, AT4G32290, AT4G32330, AT4G32340, AT4G32342, AT4G32360, AT4G32378, AT4G32390,
AT4G32420, AT4G32440, AT4G32510, AT4G32580, AT4G32610, AT4G32630, AT4G32640, AT4G32670, AT4G32680, AT4G32700, AT4G32750, AT4G32785, AT4G32800, AT4G32820, AT4G32924, AT4G32970, AT4G32990, AT4G33060, AT4G33070, AT4G33145, AT4G33150, AT4G33170, AT4G33230, AT4G33290, AT4G33390,
AT4G33400, AT4G33480, AT4G33490, AT4G33500, AT4G33550, AT4G33565, AT4G33590, AT4G33600, AT4G33620, AT4G33625, AT4G33640, AT4G33660, AT4G33690, AT4G33710, AT4G33740, AT4G33760, AT4G33780, AT4G33800, AT4G33810, AT4G33820, AT4G33830, AT4G33840, AT4G33850, AT4G33860, AT4G33900,
AT4G33945, AT4G33970, AT4G33985, AT4G34035, AT4G34140, AT4G34170, AT4G34180, AT4G34215, AT4G34220, AT4G34310, AT4G34320, AT4G34330, AT4G34380, AT4G34420, AT4G34450, AT4G34480, AT4G34555, AT4G34560, AT4G34588, AT4G34600, AT4G34630, AT4G34670, AT4G34750, AT4G34770, AT4G34780,
AT4G34880, AT4G34881, AT4G34920, AT4G34930, AT4G34950, AT4G35025, AT4G35030, AT4G35080, AT4G35110, AT4G35120, AT4G35130, AT4G35150, AT4G35160, AT4G35220, AT4G35240, AT4G35263, AT4G35270, AT4G35295, AT4G35320, AT4G35360, AT4G35380, AT4G35510, AT4G35530, AT4G35589, AT4G35655,
AT4G35660, AT4G35670, AT4G35680, AT4G35690, AT4G35710, AT4G35720, AT4G35750, AT4G35810, AT4G35820, AT4G35880, AT4G35905, AT4G35940, AT4G35987, AT4G36050, AT4G36090, AT4G36105, AT4G36120, AT4G36140, AT4G36150, AT4G36170, AT4G36180, AT4G36230, AT4G36270, AT4G36370, AT4G36390,
AT4G36420, AT4G36430, AT4G36470, AT4G36500, AT4G36520, AT4G36530, AT4G36550, AT4G36560, AT4G36610, AT4G36640, AT4G36700, AT4G36750, AT4G36770, AT4G36790, AT4G36791, AT4G36850, AT4G36945, AT4G36960, AT4G36970, AT4G36988, AT4G37022, AT4G37030, AT4G37080, AT4G37100, AT4G37110,
AT4G37190, AT4G37220, AT4G37235, AT4G37250, AT4G37295, AT4G37380, AT4G37409, AT4G37420, AT4G37483, AT4G37520, AT4G37530, AT4G37553, AT4G37560, AT4G37570, AT4G37690, AT4G37705, AT4G37710, AT4G37820, AT4G37850, AT4G37860, AT4G37900, AT4G37950, AT4G38020, AT4G38040, AT4G38060,
AT4G38070, AT4G38092, AT4G38215, AT4G38225, AT4G38340, AT4G38350, AT4G38370, AT4G38410, AT4G38490, AT4G38540, AT4G38552, AT4G38560, AT4G38650, AT4G38670, AT4G38690, AT4G38700, AT4G38710, AT4G38760, AT4G38780, AT4G38810, AT4G38840, AT4G38860, AT4G38870, AT4G38940, AT4G38950,
AT4G38980, AT4G39020, AT4G39050, AT4G39110, AT4G39140, AT4G39150, AT4G39170, AT4G39190, AT4G39200, AT4G39230, AT4G39240, AT4G39270, AT4G39290, AT4G39360, AT4G39380, AT4G39404, AT4G39420, AT4G39530, AT4G39560, AT4G39590, AT4G39600, AT4G39670, AT4G39680, AT4G39690, AT4G39753,
AT4G39756, AT4G39760, AT4G39780, AT4G39790, AT4G39795, AT4G39820, AT4G39830, AT4G39860, AT4G39880, AT4G39900, AT4G39952, AT4G39955, AT4G40000, AT4G40020, AT4G40040, AT4G40070, AT4G40080, AT59, AT5G01030, AT5G01070, AT5G01075, AT5G01090, AT5G01140, AT5G01150, AT5G01160,
AT5G01175, AT5G01200, AT5G01215, AT5G01225, AT5G01250, AT5G01260, AT5G01320, AT5G01380, AT5G01390, AT5G01440, AT5G01445, AT5G01595, AT5G01660, AT5G01720, AT5G01740, AT5G01760, AT5G01790, AT5G01800, AT5G01849, AT5G01850, AT5G01860, AT5G01870, AT5G01880, AT5G01881, AT5G01890,
AT5G01940, AT5G01970, AT5G02000, AT5G02025, AT5G02090, AT5G02170, AT5G02180, AT5G02210, AT5G02330, AT5G02385, AT5G02450, AT5G02460, AT5G02480, AT5G02502, AT5G02530, AT5G02590, AT5G02640, AT5G02660, AT5G02760, AT5G02830, AT5G02860, AT5G02870, AT5G02890, AT5G02920, AT5G02930,
AT5G02940, AT5G02960, AT5G02970, AT5G02980, AT5G02990, AT5G03110, AT5G03120, AT5G03130, AT5G03140, AT5G03230, AT5G03285, AT5G03310, AT5G03320, AT5G03330, AT5G03350, AT5G03377, AT5G03390, AT5G03435, AT5G03445, AT5G03450, AT5G03460, AT5G03480, AT5G03495, AT5G03510, AT5G03550,
AT5G03560, AT5G03600, AT5G03610, AT5G03620, AT5G03640, AT5G03668, AT5G03705, AT5G03750, AT5G03795, AT5G03810, AT5G03820, AT5G03830, AT5G03858, AT5G03890, AT5G03900, AT5G03905, AT5G03920, AT5G03930, AT5G03970, AT5G03995, AT5G04000, AT5G04010, AT5G04045, AT5G04050, AT5G04060,
AT5G04120, AT5G04160, AT5G04235, AT5G04250, AT5G04267, AT5G04310, AT5G04347, AT5G04350, AT5G04380, AT5G04386, AT5G04390, AT5G04440, AT5G04460, AT5G04480, AT5G04500, AT5G04670, AT5G04680, AT5G04690, AT5G04700, AT5G04730, AT5G04780, AT5G04781, AT5G04810, AT5G04840, AT5G04880,
AT5G04910, AT5G04920, AT5G04970, AT5G04980, AT5G05020, AT5G05025, AT5G05070, AT5G05110, AT5G05130, AT5G05180, AT5G05220, AT5G05280, AT5G05282, AT5G05320, AT5G05330, AT5G05350, AT5G05400, AT5G05450, AT5G05480, AT5G05520, AT5G05550, AT5G05600, AT5G05657, AT5G05720, AT5G05790,
AT5G05795, AT5G05820, AT5G05880, AT5G05890, AT5G05900, AT5G05910, AT5G05965, AT5G06060, AT5G06125, AT5G06130, AT5G06220, AT5G06260, AT5G06270, AT5G06278, AT5G06330, AT5G06350, AT5G06360, AT5G06440, AT5G06450, AT5G06470, AT5G06520, AT5G06560, AT5G06570, AT5G06590, AT5G06610,
AT5G06660, AT5G06790, AT5G06930, AT5G06970, AT5G07020, AT5G07030, AT5G07090, AT5G07140, AT5G07160, AT5G07170, AT5G07310, AT5G07315, AT5G07330, AT5G07340, AT5G07360, AT5G07380, AT5G07490, AT5G07505, AT5G07600, AT5G07610, AT5G07620, AT5G07640, AT5G07770, AT5G07790, AT5G07800,
AT5G07810, AT5G07850, AT5G07860, AT5G07870, AT5G07910, AT5G07950, AT5G08010, AT5G08050, AT5G08090, AT5G08240, AT5G08250, AT5G08270, AT5G08305, AT5G08340, AT5G08350, AT5G08390, AT5G08391, AT5G08400, AT5G08450, AT5G08480, AT5G08565, AT5G08600, AT5G08650, AT5G08670, AT5G08695
